quetiapine
Homo sapiens, DSigDB

Evidence: approved drug, PubChem bioassay activity

Targets (25):
- ADRA1D (adrenoceptor alpha 1D): IC50 0.0966 uM
- ADRA2A (adrenoceptor alpha 2A): IC50 2.4914 uM
- ADRA2B (adrenoceptor alpha 2B): IC50 0.1003 uM
- ADRA2C (adrenoceptor alpha 2C): IC50 0.4208 uM
- CHRM1 (cholinergic receptor muscarinic 1): Ki 0.1 uM; IC50 2.615 uM
- CHRM2 (cholinergic receptor muscarinic 2): IC50 3.3447 uM
- CHRM4 (cholinergic receptor muscarinic 4): IC50 1.5787 uM
- CHRM5 (cholinergic receptor muscarinic 5): IC50 3.0007 uM
- CYP3A4 (cytochrome P450 family 3 subfamily A member 4): Potency 12.5893 uM
- DRD1 (dopamine receptor D1): IC50 0.4293 uM; Ki 1.3 uM
- DRD2 (dopamine receptor D2): Ki 0.18 uM; IC50 1.3299 uM
- DRD3 (dopamine receptor D3): Ki 0.32 uM; IC50 1.1632 uM
- DRD4 (dopamine receptor D4): Ki 2.2 uM
- HRH1 (histamine receptor H1): Ki 0.0087 uM; IC50 0.0396 uM
- HTR1A (5-hydroxytryptamine receptor 1A): Ki 0.125 uM; Ki 0.23 uM
- HTR1D (5-hydroxytryptamine receptor 1D)
- HTR1E (5-hydroxytryptamine receptor 1E)
- HTR1F (5-hydroxytryptamine receptor 1F)
- HTR2A (5-hydroxytryptamine receptor 2A): Ki 0.082 uM; Ki 0.101 uM; IC50 0.1178 uM; Ki 0.22 uM
- HTR2B (5-hydroxytryptamine receptor 2B): IC50 0.2135 uM
- HTR2C (5-hydroxytryptamine receptor 2C): Ki 1.4 uM; IC50 3.3008 uM
- HTR6 (5-hydroxytryptamine receptor 6): Ki 1.4 uM
- KCNH2 (potassium voltage-gated channel subfamily H member 2): IC50 5.7544 uM
- SIGMAR1 (sigma receptor chaperone 1): IC50 2.2935 uM
- TDP1 (tyrosyl-DNA phosphodiesterase 1): Potency 18.8375 uM; Potency 23.715 uM
